Organism: Homo sapiens
Source: ChEA3 tissue library, circulatory
Content: genes co-expressed with the factor in samples of this tissue

Co-expressed genes (300):
RAD54B ZNF530 SPATA4 POLR3F EIF2S1 TMEM267 SEC61A2 ZNF563 ATPSCKMT BNIP3P17 FDXACB1 MCTS2 HUS1 FABP7 FTLP10 LGALS14 ZNF669 TSTD3P NUP35 ZFP37 C6orf62 MED12L PAFAH2 SETD4 SFR1
MAK16 MPHOSPH6 TMEM209 SLC25A17 PSMD12 MIOS CSTF1 FUT9 PAK1IP1 DAQB-143M3.10 KCNJ16 SNRPD1 WDCP ARL6 AC005176.2 RPP30 NUP37 LSM12 ZNRF3 UTP15 CMC4 RP11-643G16.4 FAM3B BSND TXNL4B
RP11-177B4.1 NUDT15 NOS2P3 DSTNP2 TMPPE PRIM2 RP3-461F17.3 IER3IP1 NR6A1 COQ2 BRI3BP VMA12 PARP4P2 KRTAP9-6 PPAT GIN1 NIM1K MZT1 WDHD1 CEACAM5 MISO1 TPI1P1 RP11-179A10.2 RBBP5 ELOA
CCNE2 AADAT CYP3A43 TATDN1 UTP11 SCML2 POLR1G ZFP69B ZMYND10 DCAF13 C9orf43 IMPA1 U2AF1L4 EPHX4 AGMAT CRIPTO3 ALG8 SKA1 DEPDC4 ZNF492 EEF1E1P1 KLK11 PRPS2 NDUFAF4 DHX57
WDR55 ST7 LSM6 CISD2 CEP41 RAB41 DPYSL5 TAF1A UMPS SRPK1 ERICH6 RANP1 FAM86JP RP11-62J1.3 CEP20 STMP1 FANCD2 RABEPK AARSD1 RP11-637O19.3 CEP128 RIBC2 STMN1P1 SUMO1 TDRD12
ZNF695 DUX4L37 RNF223 KLF17 RUMY2 ZYG11A C5orf15 BORA C10orf67 TSPAN1 NECTIN4 CBFB CHAC2 RPL36P16 OLAH PPIL1 POLD3 TTPA C12orf56 RP11-83M16.3 AKAP17BP PRELID3B RP11-1021N1.1 SDHAF4 MAP3K9
TXNDC9 RP11-669B18.1 SNRPCP3 WDR43 GINS1 NUSAP1 TMEM154 ABC7-42418200C9.1 RP1-309K20.6 RNF14 RP11-573G6.2 MYT1 RP11-201K10.3 RP11-1018J11.1 DUTP1 RP11-123M21.2 TRMT10A TMEM97 RP11-84C10.1 DNAAF10 C14orf39 UBE2D4 AC003045.1 AC006133.3 AC012497.2
AC073987.2 BPY2 BPY2B BPY2C CA5AP1 CTB-14A14.1 CTD-2526A2.6 DEFB128 DUSP21 GPM6BP3 GSTA6P IGLVV-66 LRRC34P1 MARK2P12 MED15P4 MTCO2P25 MTND4LP10 MTND4P18 OR2AH1P OR2T27 OR4A2P OR4G4P PIGPP4 RP1-32I10.11 RP1-37N7.6
RP11-113D6.9 RP11-159K7.1 RP11-169E6.3 RP11-268P4.2 RP11-419C19.1 RP11-432M8.17 RP11-536P16.8 RP11-655G22.2 RP11-775E10.1 RP11-983G14.2 RP13-34L8.7 RPSAP34 TBC1D3P4 TP53TG3GP TRIM60P15 TUBB4BP4 VN1R34P WI2-88277B6.1 RP11-142C4.4 SHQ1 AC009947.2 AC079907.1 AC096553.5 CDY10P CDY2A
CYP3A54P IGLVI-68 MRPL42P3 MRPS18BP1 OR4C12 RP1-276J11.3 RP11-317P15.6 RP11-338I24.1 RP11-340I6.11 RP11-356K22.1 RP11-44I10.5 RP11-536C10.11 RP13-644M16.2 RP5-901A4.5 RPP40P1 TRIM64DP ZNF736P11Y ZNF736P3Y ST13P21 RPL5P33 RP11-766H1.1 SLC25A5P4 NUBPL TEDDM1 FABP5P3
DMC1 SRBD1 RAD51C DCAF13P1 CTB-1144G6.5 NLRP11 GNAZ BEND3 MAD2L1 SORCS3 KIF4B AARS1P1 ABC12-47043100G14.2 ABHD17AP7 AC003958.6 AC004062.2 AC004866.1 AC005040.3 AC005042.1 AC005176.1 AC005176.3 AC005178.1 AC005626.3 AC005741.2 AC005777.3
AC005794.1 AC006070.12 AC006133.7 AC006328.1 AC006328.9 AC006335.10 AC006390.4 AC006499.9 AC007115.3 AC007322.1 AC007322.3 AC007322.5 AC007742.3 AC007967.2 AC007967.4 AC008622.1 AC008641.1 AC008984.7 AC009161.1 LINC03052 AC009237.6 AC009477.7 AC009480.4 AC009491.1 AC009892.2

Transcription factor: ZNF215 (zinc finger protein 215)
